Organism: Homo sapiens
Source: Enrichr library Rummagene transcription factors
Set type: gene sets mined from supplementary tables of open-access papers
Resource: https://rummagene.com/

Genes (71):
- ABHD2 (abhydrolase domain containing 2, acylglycerol lipase)
- AQP6 (aquaporin 6)
- ARSJ (arylsulfatase family member J)
- AWAT1 (acyl-CoA wax alcohol acyltransferase 1)
- B3GNT2 (UDP-GlcNAc:betaGal beta-1,3-N-acetylglucosaminyltransferase 2)
- B4GALT3 (beta-1,4-galactosyltransferase 3)
- BLM (BLM RecQ like helicase)
- BSG (basigin (Ok blood group))
- CACNA1D (calcium voltage-gated channel subunit alpha1 D)
- CCDC122 (coiled-coil domain containing 122)
- CCNL1 (cyclin L1)
- CEP128 (centrosomal protein 128)
- CSAD (cysteine sulfinic acid decarboxylase)
- DCAF8 (DDB1 and CUL4 associated factor 8)
- DTX4 (deltex E3 ubiquitin ligase 4)
- FBXO21 (F-box protein 21)
- FHOD1 (formin homology 2 domain containing 1)
- FIBIN (fin bud initiation factor homolog)
- FRMPD1 (FERM and PDZ domain containing 1)
- GABPB2 (GA binding protein transcription factor subunit beta 2)
- GJB6 (gap junction protein beta 6)
- GPR61 (G protein-coupled receptor 61)
- GRB14 (growth factor receptor bound protein 14)
- HOXA5 (homeobox A5)
- KCNK1 (potassium two pore domain channel subfamily K member 1)
- KRTDAP (keratinocyte differentiation associated protein)
- LIG1 (DNA ligase 1)
- MARCHF10 (membrane associated ring-CH-type finger 10)
- MARK3 (microtubule affinity regulating kinase 3)
- MATN3 (matrilin 3)
- MED16 (mediator complex subunit 16)
- MOK (MOK protein kinase)
- MRPL46 (mitochondrial ribosomal protein L46)
- NEMP1 (nuclear envelope integral membrane protein 1)
- NKPD1 (NTPase KAP family P-loop domain containing 1)
- NUFIP1 (nuclear FMR1 interacting protein 1)
- NUP214 (nucleoporin 214)
- NXPH1 (neurexophilin 1)
- OASL (2'-5'-oligoadenylate synthetase like)
- PAFAH1B3 (platelet activating factor acetylhydrolase 1b catalytic subunit 3)
- PATZ1 (POZ/BTB and AT hook containing zinc finger 1)
- PCSK9 (proprotein convertase subtilisin/kexin type 9)
- PGC (progastricsin)
- PKN3 (protein kinase N3)
- PLCB3 (phospholipase C beta 3)
- POLR2E (RNA polymerase II, I and III subunit E)
- PPP1R14C (protein phosphatase 1 regulatory inhibitor subunit 14C)
- PPP1R16B (protein phosphatase 1 regulatory subunit 16B)
- PPP2R2D (protein phosphatase 2 regulatory subunit Bdelta)
- PREPL (prolyl endopeptidase like)
- QRICH2 (glutamine rich 2)
- RHBDL2 (rhomboid like 2)
- RPL35A (ribosomal protein L35a)
- SFR1 (SWI5 dependent homologous recombination repair protein 1)
- SLC47A1 (solute carrier family 47 member 1)
- SLC47A2 (solute carrier family 47 member 2)
- SMAD6 (SMAD family member 6)
- SPAG5 (sperm associated antigen 5)
- SPATA20 (spermatogenesis associated 20)
- ST8SIA2 (ST8 alpha-N-acetyl-neuraminide alpha-2,8-sialyltransferase 2)
- STK25 (serine/threonine kinase 25)
- TDRD3 (tudor domain containing 3)
- TEX19 (testis expressed 19)
- TFAP4 (transcription factor AP-4)
- TNIK (TRAF2 and NCK interacting kinase)
- TRMT44 (tRNA methyltransferase 44 homolog)
- TRPC5 (transient receptor potential cation channel subfamily C member 5)
- TSC1 (TSC complex subunit 1)
- UGGT2 (UDP-glucose glycoprotein glucosyltransferase 2)
- ZBTB34 (zinc finger and BTB domain containing 34)
- ZER1 (zyg-11 related cell cycle regulator)

Set: PMC4521181-oncsis201520x8.pdf-58-HOXB13 HOXB13
Study: PMC4521181
